Structure: uv3
Species: Caenorhabditis elegans
Database: WormBase anatomy annotations
Description: uterine-vulva cell, distal (of three ut cells) to the vulva.
Identifier: WBbt:0006793
Parent terms: is a uterine-vulval cell

Genes expressed here (7):
- sek-1 (Dual specificity mitogen-activated protein kinase kinase sek-1): WBPaper00005102
- nhr-40 (Nuclear hormone receptor family member nhr-40): WBPaper00028428
- cog-1 (Homeobox domain-containing protein): WBPaper00005610 | enriched, WBPaper00065841
- nud-1 (Nuclear migration protein nudC): WBPaper00004895
- nck-1 (NCK (Non-Catalytic region of tyrosine Kinase) adaptor protein family): WBPaper00038275
- mua-6 (Intermediate filament protein ifa-2): WBPaper00006210
- lim-6 (LIM/homeobox protein lim-6): WBPaper00003509 | enriched, WBPaper00065841

Genes expressed here: enriched, WBPaper00065841 (392):
C01G5.5, F43C1.5, sprr-2, Y79H2A.2, ttr-34, npr-1, cnp-2, apm-3, oig-4, F10E7.9, T05H10.8, R13H4.7, ZK899.2, T14A8.2, npr-24, pak-1, srsx-6, W05G11.8, F56F10.2, lec-12, F22B5.6, valv-1, kqt-1, nhr-76, B0250.12,
D1086.7, dlg-1, mlck-1, pfn-2, lgc-35, kal-1, npr-28, F52G3.5, R08A2.7, F22H10.3, exp-1, R11H6.4, pals-26, hsp-43, tmed-13, nas-4, snt-1, gtnt-40, abts-2, fln-2, tag-120, unc-25, F36G3.1, C09F12.3, gpa-16,
nssp-5, C10A4.9, nhr-170, vab-23, nlp-55, ets-10, T25B2.2, lec-4, F53H4.2, cpi-1, C40H5.2, ipmk-1, tni-1, rnh-1.1, srm-3, madf-4, unc-105, C53C11.5, shw-1, F15A8.1, rtkn-1, CD4.1, mec-18, set-11, gly-12,
egl-3, Y75B12B.3, nlp-99, Y53F4B.12, C09G1.4, C05D12.2, ephx-1, ZK287.4, fln-1, ZK512.1, egl-5, fkh-6, gpn-1, mboa-3, C06B8.7, R03G8.3, glb-15, C17G1.5, unc-47, EEED8.2, C50C3.5, nhr-121, C04E6.12, Y9C9A.13, kvs-1,
ttr-14, D1086.6, ptr-12, nmur-3, pha-4, ckk-1, nas-15, F43G6.4, C50B8.5, Y64G10A.7, ifa-4, cca-1, F53A2.10, K12D9.1, F25H5.8, K02G10.15, D1086.18, ppw-1, W09G12.10, srab-4, F55G11.1, irld-30, C04F5.2, C17F4.8, asic-2,
Y47G7B.2, acr-12, anr-32, K09D9.1, nssp-53, moc-5, C50B8.4, pghm-1, ceh-22, ubh-1, C46A5.1, aex-2, glt-5, fmi-1, npr-25, pugs-6, F09C8.1, frpr-4, T28D9.16, T03D8.6, glna-3, chca-1, glb-32, pqn-89, acr-24,
sru-7, srsx-17, gei-18, arrd-14, C17H11.1, anmt-3, flp-28, nex-1, K11H12.6, cutl-22, T13H5.1, mlc-4, rnp-9, alr-1, T01B6.1, unc-77, unc-13, unc-57, unc-46, dyf-7, linc-120, Y73B6A.1, T28D9.4, H06I04.6, cal-5,
C47D12.5, egl-20, C02H6.3, tmc-1, npr-16, acr-2, F19C6.8, best-22, Y54G11A.1, skr-3, gpla-1, dct-6, F54F7.14, nssp-41, dbd-8, sqr-1, sra-14, pif-1, F18G5.6, K02E10.6, Y39H10B.2, linc-21, linc-55, F43D2.6, F54F7.3,
C31H2.3, T06F4.1, nrsn-1, spp-25, C09F9.7, D1046.4, C48B4.8, snb-2, K11D12.13, C10G8.8, T23B3.2, C14F11.7, best-15, egl-36, M02D8.2, acr-17, ckr-2, F38B6.6, snt-3, R07A4.2, R13H7.2, R02D5.4, Y65B4A.2, F19G12.10, F15D4.5,
F07G6.10, unc-41, fut-2, gtr-1, F28H1.4, pkhm-2, C55A6.12, F25B3.5, pals-27, pitr-6, lec-3, ida-1, fipr-29, shc-2, pqn-26, C32E8.9, F19G12.9, F08F1.4, F49E2.2, F35A5.2, ztf-11, C34C6.3, ZK1290.10, C17F4.11, C14A4.7,
nlp-40, unc-103, tbc-3, fbxb-75, C30B5.6, C07A4.3, clec-266, C04G2.10, cal-2, clec-175, efn-4, F54D1.6, C30A5.10, W05H12.1, F56B6.6, let-522, srd-33, F52H2.1, twk-46, flp-10, R05C11.4, nlp-6, poml-2, nssp-68, F56C9.8,
F35G2.1, bam-2, Y106G6G.2, Y47G6A.15, C28C12.1, ztf-14, C54G4.5, itx-1, C56A3.10, F23H12.3, rab-37, K01A11.1, ctbp-1, C36E6.8, R11G10.3, snt-6, cwn-1, R02D5.19, nmgp-1, F40F12.8, kcnl-1, nekl-1, pbo-6, dhhc-11, F55D12.5,
C49G7.12, nssp-30, dgn-1, Y37D8A.16, ZK930.2, Y51H7C.1, T24B8.4, srsx-7, nmy-1, djr-1.2, linc-41, C50B8.6, C18B2.5, B0353.1, ajm-1, F26E4.2, zig-9, mlc-7, Y36E3A.2, C39B10.3, C01C4.3, clec-241, C02F4.12, ctdh-1, pgal-1,
zag-1, abf-2, haf-6, Y57G11C.1143, C10B5.3, acs-16, lag-1, M03A1.3, F45E1.5, F29B9.8, srd-32, arrd-7, ZK836.3, Y94H6A.10, C15F1.1, glb-27, lrch-1, T04A8.18, clc-1, Y73B6A.16, K02B7.3, F38B2.6, T14B4.9, xtr-1, pes-8,
C35D10.12, rnh-1.3, B0198.3, F28C6.5, svop-1, Y37D8A.19, D1086.11, C29F9.6, ZK669.5, Y71H2AM.12, clh-1, Y106G6G.4, pes-23, T06C10.3, lec-1, flp-22, lim-8, vab-2, fbxa-143, F19B2.5, T23B5.3, itm-2, cdk-14, F25B3.4, C08A9.10,
srx-134, tag-343, fbxa-105, asd-2, C36A4.14, W03G11.2, sra-10, D1086.10, tth-1, srv-7, Y37A1A.4, hlb-1, F58D5.2, nccd-1, srp-6, hint-3, acs-22
